Organism: Saccharomyces cerevisiae S288C
Source: Saccharomyces Genome Database phenotype annotations

Genes whose perturbation gives this phenotype (1):
- SNF3 (glucose sensor): null, classical genetics PMID:18616605

Phenotype: sporulation: increased (glucose)
Parent terms: is a sporulation: increased
